Organism: Caenorhabditis elegans
Source: WormEnrichr library Anatomic Associations WormBase 2018
Set type: genes associated with an anatomical structure

Genes (27):
bbs-1, mab-23, ceh-13, bbs-2, arl-6, arl-13, che-2, mab-21, ldb-1, dmd-3, mec-6, bbs-8, eat-20, che-13, bbs-5, osm-5, gly-2, pkd-2, ins-2, osm-12, unc-17, cho-1, unc-130, mab-20, mab-3,
lov-1, sop-3

Gene list: R3A(WBbt:0008393)
